Organism: Arabidopsis thaliana
Source: Gene Ontology annotations
Aspect: cellular component
Evidence codes: IBA biological aspect of ancestor

Genes annotated directly (3):
- KEU (Sec1/munc18-like (SM) proteins superfamily): is active in, IBA
- SEC1A: is active in, IBA
- SEC1B (Sec1/munc18-like (SM) proteins superfamily): is active in, IBA

GO term: secretory granule
A small subcellular vesicle, surrounded by a membrane, that is formed from the Golgi apparatus and contains a highly concentrated protein destined for secretion. Secretory granules move towards the periphery of the cell and upon stimulation, their membranes fuse with the cell membrane, and their protein load is exteriorized. Processing of the contained protein may take place in secretory granules.
Identifier: GO:0030141
Parent terms: is a secretory vesicle; part of endomembrane system
